# determination of left/right asymmetry in nervous system

Organism: Mus musculus
Source: Gene Ontology annotations
Aspect: biological process
Evidence codes: IMP mutant phenotype

The establishment of the nervous system with respect to the left and right halves.

Genes annotated directly (2):
- Dnah11 (dynein, axonemal, heavy chain 11): acts upstream of or within, IMP PMID:18414654
- Zic3 (zinc finger protein of the cerebellum 3): involved in, IMP PMID:11959836

Identifier: GO:0035545
Parent terms: is a determination of left/right symmetry; part of nervous system development
